Disease: thromboangiitis obliterans
Species: Rattus norvegicus
Database: Alliance of Genome Resources disease annotations
Description: A non-atherosclerotic, inflammatory thrombotic disease that commonly involves small and medium-sized arteries or veins in the extremities. It is characterized by occlusive THROMBOSIS and FIBROSIS in the vascular wall leading to digital and limb ISCHEMIA and ulcerations. Thromboangiitis obliterans is highly associated with tobacco smoking.
Identifier: DOID:12918
Synonyms: Buerger's disease; Buerger disease; presenile gangrene; thromboangitis obliterans
Parent terms: is a peripheral vascular disease; is a vasculitis; is a Arterial Occlusive Diseases
Evidence codes: IDA direct assay; IEA electronic annotation; IEP expression pattern

Associated genes (8):
- Ager (advanced glycosylation end product-specific receptor): implicated, IDA PMID:23069071 | marker, IEP PMID:23069071
- Eln (elastin): marker via orthology, IEA based on ELN (Hsa)
- Crhr1 (corticotropin releasing hormone receptor 1): marker, IEP PMID:19572944
- RT1-CE16 (RT1 class I, locus CE16): implicated via orthology, IEA based on HLA-A (Hsa)
- Ucn (urocortin): marker, IEP PMID:19572944 | implicated, IDA PMID:19572944
- RT1-Db2 (RT1 class II, locus Db2): implicated via orthology, IEA based on HLA-DRB1 (Hsa)
- Vcam1 (vascular cell adhesion molecule 1): marker via orthology, IEA based on VCAM1 (Hsa) | marker, IEP PMID:23069071
- RT1-Db1 (RT1 class II, locus Db1): implicated via orthology, IEA based on HLA-DRB1 (Hsa)
